Organism: Homo sapiens
Source: Enrichr library Rare Diseases AutoRIF Gene Lists
Set type: genes associated with a disease
Resource: https://amp.pharm.mssm.edu/geneshot/

Genes (47):
- ADAMTS13 (ADAM metallopeptidase with thrombospondin type 1 motif 13)
- AGA (aspartylglucosaminidase)
- AHR (aryl hydrocarbon receptor)
- AIP (AHR interacting HSP90 co-chaperone)
- ANG (angiogenin)
- AVP (arginine vasopressin)
- BAD (BCL2 associated agonist of cell death)
- BCR (BCR activator of RhoGEF and GTPase)
- BOLL (boule RNA binding protein)
- C3 (complement C3)
- C9 (complement C9)
- CAPN3 (calpain 3)
- CCL11 (C-C motif chemokine ligand 11)
- CD22 (CD22 molecule)
- CD34 (CD34 molecule)
- CD4 (CD4 molecule)
- CFHR1 (complement factor H related 1)
- CFHR3 (complement factor H related 3)
- CFP (complement factor properdin)
- COL1A1 (collagen type I alpha 1 chain)
- CORT (cortistatin)
- CRH (corticotropin releasing hormone)
- CRP (C-reactive protein)
- CYP1A1 (cytochrome P450 family 1 subfamily A member 1)
- CYP2D6 (cytochrome P450 family 2 subfamily D member 6 (gene/pseudogene))
- CYP2E1 (cytochrome P450 family 2 subfamily E member 1)
- DGKE (diacylglycerol kinase epsilon)
- HLA-A (major histocompatibility complex, class I, A)
- HLA-B (major histocompatibility complex, class I, B)
- HLA-DQA1 (major histocompatibility complex, class II, DQ alpha 1)
- HLA-DRA (major histocompatibility complex, class II, DR alpha)
- HLA-DRB1 (major histocompatibility complex, class II, DR beta 1)
- ICAM1 (intercellular adhesion molecule 1)
- IL10 (interleukin 10)
- IL13 (interleukin 13)
- IL17C (interleukin 17C)
- IL6 (interleukin 6)
- ITCH (itchy E3 ubiquitin protein ligase)
- KY (kyphoscoliosis peptidase)
- MAL (mal, T cell differentiation protein (MAL blood group))
- MARS1 (methionyl-tRNA synthetase 1)
- NNT (nicotinamide nucleotide transhydrogenase)
- NODAL (nodal growth differentiation factor)
- OTC (ornithine transcarbamylase)
- PRKN (parkin RBR E3 ubiquitin protein ligase)
- SCX (scleraxis bHLH transcription factor)
- TNF (tumor necrosis factor)

Gene set: Eosinophilia-myalgia syndrome
